metanephric smooth muscle tissue development (GO:0072208)
Mus musculus, miEAA, GO Annotations indirect mature

microRNAs (3):
- mmu-miR-155-5p
- mmu-miR-17-5p
- mmu-miR-20a-5p
